GO term: histone H4K16 acetyltransferase activity
Species: Caenorhabditis elegans
Database: Gene Ontology annotations
Description: Catalysis of the reaction: acetyl-CoA + histone H4 L-lysine (position 16) = CoA + histone H4 N6-acetyl-L-lysine (position 16). This reaction represents the addition of an acetyl group to the lysine at position 16 of histone H4.
Identifier: GO:0046972
Synonyms: histone acetylase activity (H4-K16 specific); histone acetyltransferase activity (H4-K16 specific); histone lysine acetyltransferase activity (H4-K16 specific)
Parent terms: is a histone H4 acetyltransferase activity
Aspect: molecular function
Evidence codes: IBA biological aspect of ancestor; IEA electronic annotation

Genes annotated directly (2):
- mys-1 (Histone acetyltransferase Tip60 homolog): enables, IBA
- mys-2 (Histone acetyltransferase): enables, IBA; IEA
